Organism: Mus musculus (genes given as human orthologs)
Source: Harmonizome dataset MPO Gene-Phenotype Associations
Set type: phenotype
Association: gene-phenotype associations from phenotyping studies of knockout mice
Measurement: association by various assays depending on phenotype

Genes (88):
SGPL1, SETD1A, CRTAM, PITX3, E2F1, ITGAM, FOXP2, PRKCH, SPTA1, BTK, HAVCR1, BCL11B, CTSV, DCK, CD19, HMGN5, HP1BP3, BCL11A, UNC13D, CD4, BMF, TMEM127, RRAS, AKAP9, S1PR1,
IL2, TCF12, PIK3C2A, MPZL2, BCL2L11, CCR4, ZBTB7B, BBC3, LAG3, HELLS, CDKN2A, BACH2, NFKB2, ABCG1, CPAP, CD8A, TNFAIP3, RGS3, PRMT3, CIITA, BLNK, CD74, NPY1R, ITGAD, NCOA3,
FBXO7, GPR15, MTOR, CLEC4G, TNF, TNFRSF21, JAK3, SPNS2, CDK6, NEDD4, SIGLEC1, HLA-DQA1, SH2D1A, SGMS1, IL2RB, FOXP3, SACK1G, PDCD1LG2, EPM2A, IL6ST, CHD7, HLA-DQB1, ITK, ITGAL, CD274,
LAIR1, TRIB2, DLL1, PPP5C, ADRM1, SYK, ARL4D, TOM1L2, IFNG, CARD11, CCR2, PTPN22, BHLHE40

Set: increased cd8-positive, alpha-beta t cell number
greater number of the regulatory subset of T lymphocytes that are involved in MHC class I restricted interactions (Mammalian Phenotype Ontology, MP_0008078)
Link: http://www.informatics.jax.org/searches/Phat.cgi?id=MP:0008078
